PENTAMIDINE
Homo sapiens, Probes & Drugs

Targets (59):
- HTR2A (5-hydroxytryptamine receptor 2A): cellular pActivity 6.06
- MAOA (monoamine oxidase A): biochemical pActivity 5.75; cellular pActivity 6.1
- KCNH2 (potassium voltage-gated channel subfamily H member 2): biochemical pActivity 4.86; cellular pActivity 4.84
- ADRA1B (adrenoceptor alpha 1B): biochemical pActivity 6.14
- AOC1 (amine oxidase copper containing 1): cellular pActivity 6.54
- F10 (coagulation factor X): biochemical pActivity 4.98
- THPO (thrombopoietin): biochemical pActivity 5.1
- GRIN2D (glutamate ionotropic receptor NMDA type subunit 2D): biochemical pActivity 5.59
- POLB (DNA polymerase beta): biochemical pActivity 5.35
- SLC22A1 (solute carrier family 22 member 1): cellular pActivity 4.66
- S100B (S100 calcium binding protein B): biochemical pActivity 6.0
- ADRA2A (adrenoceptor alpha 2A): biochemical pActivity 5.39; cellular pActivity 6.08
- ACR (acrosin): biochemical pActivity 5.64
- TRDMT1 (tRNA aspartic acid methyltransferase 1): other
- SLC6A4 (solute carrier family 6 member 4): biochemical pActivity 5.09
- LMNA (lamin A/C): biochemical pActivity 4.6
- TPSAB1 (tryptase alpha/beta 1): inhibitor
- PLAU (plasminogen activator, urokinase): biochemical pActivity 4.7
- HTR2C (5-hydroxytryptamine receptor 2C): cellular pActivity 5.62
- GRIN1 (glutamate ionotropic receptor NMDA type subunit 1): biochemical pActivity 5.59
- PTP4A1 (protein tyrosine phosphatase 4A1): biochemical pActivity 6.52
- DRD3 (dopamine receptor D3): cellular pActivity 5.64
- PKM (pyruvate kinase M1/2): biochemical pActivity 7.3
- TMPRSS2 (transmembrane serine protease 2): biochemical pActivity 5.92
- SAT1 (spermidine/spermine N1-acetyltransferase 1): biochemical pActivity 5.7
- GRIN2C (glutamate ionotropic receptor NMDA type subunit 2C): biochemical pActivity 5.59
- ADRA1A (adrenoceptor alpha 1A): biochemical pActivity 6.12; cellular pActivity 4.78
- KDM4E (lysine demethylase 4E): biochemical pActivity 4.4
- GRIN3A (glutamate ionotropic receptor NMDA type subunit 3A): biochemical pActivity 5.59
- PTP4A2 (protein tyrosine phosphatase 4A2): biochemical pActivity 6.52
- SLC47A2 (solute carrier family 47 member 2): cellular pActivity 5.28
- PRMT1 (protein arginine methyltransferase 1): biochemical pActivity 4.09
- SLC47A1 (solute carrier family 47 member 1): cellular pActivity 5.7
- DRD1 (dopamine receptor D1): biochemical pActivity 5.01
- ALDH1A1 (aldehyde dehydrogenase 1 family member A1): biochemical pActivity 4.35
- ST14 (ST14 transmembrane serine protease matriptase): biochemical pActivity 5.94
- HIF1A (hypoxia inducible factor 1 subunit alpha): biochemical pActivity 4.5
- GRIN2A (glutamate ionotropic receptor NMDA type subunit 2A): biochemical pActivity 5.59
- ACHE (acetylcholinesterase (Yt blood group)): biochemical pActivity 5.14
- GMNN (geminin DNA replication inhibitor): biochemical pActivity 4.75
- OPRM1 (opioid receptor mu 1): biochemical pActivity 5.68
- CHRM4 (cholinergic receptor muscarinic 4): cellular pActivity 6.23
- SLC22A3 (solute carrier family 22 member 3): cellular pActivity 5.02
- PLG (plasminogen): biochemical pActivity 5.26
- MTOR (mechanistic target of rapamycin kinase): cellular pActivity 4.96
- HRH3 (histamine receptor H3): biochemical pActivity 6.19
- SLC6A2 (solute carrier family 6 member 2): biochemical pActivity 5.88; cellular pActivity 5.66
- CHRM5 (cholinergic receptor muscarinic 5): cellular pActivity 5.61
- GRIN3B (glutamate ionotropic receptor NMDA type subunit 3B): biochemical pActivity 5.59
- CHRM1 (cholinergic receptor muscarinic 1): biochemical pActivity 5.2
- PRSS1 (serine protease 1): biochemical pActivity 4.0
- SLC6A3 (solute carrier family 6 member 3): biochemical pActivity 5.62; cellular pActivity 5.55
- SLC22A2 (solute carrier family 22 member 2): cellular pActivity 5.92
- CYP2D6 (cytochrome P450 family 2 subfamily D member 6 (gene/pseudogene)): cellular pActivity 4.8
- PTR1: cellular pActivity 4.06
- PTP4A3 (protein tyrosine phosphatase 4A3): biochemical pActivity 4.27
- CHRM2 (cholinergic receptor muscarinic 2): biochemical pActivity 5.8; cellular pActivity 6.07
- GRIN2B (glutamate ionotropic receptor NMDA type subunit 2B): biochemical pActivity 5.59
- F2 (coagulation factor II, thrombin): biochemical pActivity 5.3
